Organism: Schizosaccharomyces pombe
Source: Gene Ontology annotations
Aspect: biological process
Evidence codes: IEA electronic annotation

Genes annotated directly (1):
- mot2 (CCR4-Not complex subunit Mot2): involved in, IEA

Further genes annotated to more specific terms (216):
ace2, ada2, adn2, adn3, ams2, atf1, bdp1, caf1, cbf11, cbf12, ccr4, cdc10, cdc73, cdk11, cdk9, cha4, cid1, cid11, cid13, cid16, csl4, cti1, cuf1, cuf2, dal81,
dcp1, dcp2, deb1, dis2, dis3, dis32, dsk1, edc1, esc1, fep1, fft1, fft2, fft3, fhl1, fil1, fkh2, fra2, gad8, gaf1, gcn5, grx4, gti1, hfi1, hsf1, ifh1,
klf1, laf1, laf2, lcp1, ldb1, lkh1, lsc1, lsd2, lsg1, lsk1, lsm1, map1, mat1-Mc, mat1-Mi, mat3-Mc, mbf1, mbx1, mbx2, mcs6, med1, med10, med11, med13, med14, med15,
med18, med20, med31, med6, med7, med8, med9, mei4, mga2, mmi1, mpf1, mpf2, mtf1, mtr3, nan1, ngg1, nhm1, not1, not11, not2, not3, nro1, ntu1, ntu2, oxs1,
pabp, pan2, pan3, pap1, pch1, pcr1, pdc2, phf2, pho7, php2, php3, php5, phx1, pin1, plo1, pmc3, pmc4, pmk1, ppk26, prh1, prp4, prr1, prt1, prz1, psr1,
puf1, puf2, puf3, puf4, puf5, pwp1, rcd1, reb1, rep1, rep2, res1, res2, rnc1, rox3, rpt4, rrp4, rrp40, rrp41, rrp42, rrp43, rrp45, rrp46, rrp6, rst2, saf5,
sak1, sep1, sfp1, sgf11, sgf29, sgf73, ski2, snf21, snf22, spf1, SPOM_SPAC29B12.11C, SPOM_SPAC3C7.04, SPOM_SPAC3H8.08C, SPOM_SPBC1348.12, SPOM_SPBC1773.12, SPOM_SPBC1773.16C, SPOM_SPBC9B6.11C, SPOM_SPCC417.09C, SPOM_SPCC965.10, spt20, spt3, spt7, spt8, srb10, srb11,
srb4, srb6, srb7, srb8, sre1, sre2, ssp2, ssr1, ssr2, stb3, ste11, ste13, sty1, sub1, sup35, sus1, taf10, taf12, taf5, taf6, taf9, teb1, tfg1, thi1, thi5,
toe1, toe2, toe3, toe4, tor1, tor2, tpx1, tra1, ubp8, utp10, utp15, vts1, yox1, zas1, zfs1, zip1

GO term: positive regulation of RNA metabolic process
Any process that activates or increases the frequency, rate or extent of the chemical reactions and pathways involving RNA.
Identifier: GO:0051254
Synonyms: positive regulation of RNA metabolism; up regulation of RNA metabolic process; up-regulation of RNA metabolic process; upregulation of RNA metabolic process
Parent terms: is a positive regulation of macromolecule metabolic process; is a regulation of RNA metabolic process
Regulates: positively regulates RNA metabolic process
Child terms with annotated genes: RNA destabilization (50); positive regulation of RNA biosynthetic process (170); positive regulation of mRNA metabolic process (55); positive regulation of rRNA processing (1)
